GO term: nuclear envelope organization
Species: Candida tropicalis MYA-3404
Database: Gene Ontology annotations
Description: A process that is carried out at the cellular level which results in the assembly, arrangement of constituent parts, or disassembly of the nuclear envelope.
Identifier: GO:0006998
Synonyms: nuclear envelope organisation
Parent terms: is a membrane organization; part of nucleus organization; part of endomembrane system organization
Child terms with annotated genes: nuclear membrane organization (1)
Aspect: biological process
Evidence codes: IEA electronic annotation

Genes annotated directly (2):
- CTRG_00357 (uncharacterized protein): acts upstream of or within, IEA
- CTRG_05713 (uncharacterized protein): acts upstream of or within, IEA

Further genes annotated to more specific terms (1):
KAR3
